Kinase: STK17A (serine/threonine kinase 17a)
Species: Homo sapiens
Database: KEA3, ARCHS4.coexp library
Content: genes co-expressed with the kinase across public RNA-seq samples

Co-expressed genes (300):
ABI1, ACAP1, ACTR3, ADD3, ADGRE5, ANKRD44, ANXA2R, APOL3, ARAP2, ARHGAP15, ARHGAP30, ARHGAP45, ARHGAP9, ARHGDIB, ARHGEF1, ARHGEF3, ARID5A, ARPC2, ARRDC2, B2M, BCL3, BHLHE40, BTG1, BTN3A1, BTN3A3,
CARD11, CASP4, CASP8, CCL5, CCSER2, CD2, CD247, CD28, CD3D, CD3E, CD3G, CD44, CD48, CD5, CD52, CD53, CD6, CD69, CD7, CD8A, CD96, CDC14A, CDC42SE2, CIB1, CLEC2B,
CLEC2D, CMTM3, CNOT6L, CORO1A, CRLF3, CSNK1A1P3, CXCR3, CXCR4, CYLD, CYTH1, CYTIP, DAZAP2, DENND2D, DNAJB1, DOCK10, DOCK8, DOK2, DUSP2, EHD1, EIF1, ELF1, EMB, EMP3, ERAP2, ERN1,
ETS1, EVI2A, FAM107B, FAS, FCMR, FGD3, FLT3LG, FNBP1, FXYD5, FYB1, FYN, GBP2, GIMAP1, GIMAP1-GIMAP5, GIMAP2, GIMAP4, GIMAP5, GIMAP6, GIMAP7, GIMAP8, GMFG, GPR132, GPR174, GPR183, GPR65,
GPS2P1, GPSM3, GRAP, GSTK1, GTF3A, GVINP1, GZMM, HAUS3, HCG4P3, HCG4P5, HCLS1, HLA-A, HLA-B, HLA-C, HLA-E, HLA-H, HLA-J, HLA-K, HLA-W, ICOS, IKZF1, IL10RA, IL16, IL27RA, IL2RG,
IL7R, INPP5D, INPP5K, IRF1, IRF9, ISG20, ITGAL, ITK, JUNB, KCNA3, KLF2, KLF3, KLF6, KMT2E, LAPTM5, LAT, LBH, LCK, LCP1, LCP2, LEF1, LEPROTL1, LIMD2, LIME1, LITAF,
LPXN, LSP1, LY9, LYSMD2, MAT2B, MBNL1, MCUB, MFNG, MGAT4A, MYL12A, MYO1G, NECAP2, NFKBIA, NLRC5, NR1H2, NR3C1, NSMCE3, ORAI1, OXNAD1, P2RY10, P2RY8, PARP8, PBX4, PBXIP1, PCED1B,
PCGF5, PHF11, PIK3CD, PIK3IP1, PIK3R1, PIM1, PIM2, PIM3, PLEKHA2, PLEKHF1, PLK3, PMAIP1, PNRC1, PPP1R16B, PPP2R5C, PPP3CC, PRF1, PRKCH, PSMB8, PSMB9, PSME1, PTGER4, PTPN7, PTPRC, PTPRCAP,
PVRIG, PYHIN1, RAC2, RASA2, RASA3, RASAL3, RASSF3, RASSF5, RBL2, RBM38, RELB, RFTN1, RGCC, RHOF, RHOH, RNF125, RNF138, RNF145, RNF149, RNF166, RORA, RPL5P25, RPS2P24, S1PR1, S1PR4,
SAMSN1, SARAF, SASH3, SBDS, SBDSP1, SCML4, SELPLG, SEPTIN1, SH2D1A, SH2D2A, SH3BGRL3, SH3KBP1, SIT1, SKAP1, SLAMF6, SLFN5, SMCHD1, SNRK, SOCS1, SP100, SP110, SP140, SP140L, SPATA13, SPOCK2,
SRSF7, STAT1, STAT4, STK10, STK17B, STK38, STK4, SUN2, SYTL3, TAGAP, TAP1, TBC1D10A, TBC1D10C, TC2N, TCF7, TES, TGFB1, THEMIS, TMC8, TMEM256-PLSCR3, TMEM50A, TMSB4X, TNFAIP3, TNIP1, TPT1,
TRABD, TRAC, TRAF3IP3, TRAM1, TRAT1, TRAV26-1, TRBC1, TRBC2, TRBV30, TRBV5-5, TRBV7-8, TRIM22, TRIM38, TSC22D3, TUBA4A, UBASH3A, USP3, WHAMM, WIPF1, YPEL5, ZAP70, ZBP1, ZC3H12A, ZFP36, ZNF839
